SUMO binding
Candida albicans SC5314, Gene Ontology annotations

Binding to the small ubiquitin-like protein SUMO.

Identifier: GO:0032183
Parent terms: is a ubiquitin-like protein binding
Aspect: molecular function
Evidence codes: IEA electronic annotation

Genes annotated directly (1):
- ECS3: enables, IEA
